Organism: Mus musculus
Source: CellMarker 2.0
Tissue: Undefined
Condition: normal

Marker genes (4):
- Ascl3 (achaete-scute family bHLH transcription factor 3): experiment (PMID 35417692)
- Cttnbp2 (cortactin binding protein 2): experiment (PMID 35417692)
- Foxi1 (forkhead box I1): experiment (PMID 35417692)
- Sox4 (SRY (sex determining region Y)-box 4): experiment (PMID 35417692)

Cell type: Ionocyte, Undefined
Cell Ontology: CL:0005006
Papers: A mesenchymal to epithelial switch in Fgf10 expression specifies an evolutionary-conserved population of ionocytes in salivary glands. Cell reports 2022 (PMID 35417692)
